# PD083706

Organism: Homo sapiens
Source: Probes & Drugs

Targets (4):
- MAPK14 (mitogen-activated protein kinase 14): biochemical pActivity 7.3
- JAK3 (Janus kinase 3): biochemical pActivity 6.88
- LCK (LCK proto-oncogene, Src family tyrosine kinase): biochemical pActivity 11.0
- KDR (kinase insert domain receptor): biochemical pActivity 8.1
